PDZK1 (Homo sapiens): relations recorded in curated interaction databases

PDZK1 interacts with ABCA1 (HPRD) [PMID 16192282]; ABCC2 (BioGRID/HPRD) [PMID 10496535, 21059598]; ABCC4 (BioGRID) [PMID 18045536, 28514442, 33961781]; ACE2 (IntAct/BioGRID) [PMID 33436498, 34189428, 34835087, 888800000366]; AKAP10 (BioGRID/HPRD) [PMID 14531806]; AKT1 (BioGRID) [PMID 24869908]; APEX1 (BioGRID) [PMID 28986522]; APP (BioGRID) [PMID 21832049]; ARHGAP17 (BioGRID) [PMID 28514442, 33961781]; ASNSD1 (BioGRID) [PMID 28514442, 33961781]; BCR (IntAct/BioGRID) [PMID 15494376, 28514442, 33961781]; CD81 (IntAct) [PMID 32900848]; CDC37 (BioGRID) [PMID 24869908]; CDK5RAP1 (BioGRID) [PMID 28514442, 33961781]; CFTR (IntAct/BioGRID/HPRD) [PMID 9843494, 11051556, 12471024, 18045536]; CLCN3 (IntAct/BioGRID/HPRD) [PMID 9843494, 12471024]; COLEC12 (BioGRID) [PMID 28514442, 33961781]; CRHR1 (BioGRID) [PMID 23576434]; CSNK2A2 (BioGRID) [PMID 28514442, 33961781]; CYSLTR2 (IntAct) [PMID 29144123, 30126976]; DECR2 (BioGRID) [PMID 28514442, 33961781]; ECI2 (BioGRID) [PMID 28514442, 33961781]; ESR1 (BioGRID) [PMID 31527615]; EZR (BioGRID) [PMID 35831314]; FARP2 (BioGRID) [PMID 14531806].
PDZK1 interacts with FRYL (BioGRID) [PMID 28514442, 33961781]; GFAP (IntAct/BioGRID/HPRD) [PMID 16189514, 32814053]; GPR17 (IntAct) [PMID 29144123, 30126976]; GRB2 (HPRD) [PMID 12424224]; GUCY2C (IntAct) [PMID 11950846]; HNF4A (BIND) [PMID 14988562]; KCTD17 (BioGRID) [PMID 28514442, 33961781]; KCTD2 (BioGRID) [PMID 28514442, 33961781]; KCTD3 (BioGRID) [PMID 28514442, 33961781]; KCTD5 (BioGRID) [PMID 28514442, 33961781]; KIRREL1 (HPRD) [PMID 12424224]; KLHL17 (BioGRID) [PMID 28514442, 33961781]; KLHL24 (BioGRID) [PMID 28514442, 33961781]; KRAS (BioGRID) [PMID 30639242]; NDUFV2 (IntAct) [PMID 32814053]; NHERF1 (BioGRID) [PMID 14531806, 35831314]; NHERF2 (BioGRID) [PMID 14531806]; NOS3 (IntAct) [PMID 32814053]; OTULIN (BioGRID) [PMID 28514442, 33961781]; PDZK1IP1 (BioGRID/HPRD) [PMID 9461128, 12754212, 12837682, 14531806]; PEX5 (IntAct/BioGRID/HPRD) [PMID 16189514]; PIGL (IntAct) [PMID 29144123, 30126976]; PTGIR (BioGRID) [PMID 21653824]; PUS3 (IntAct) [PMID 29144123, 30126976]; RASGRP2 (HPRD) [PMID 14531806].
PDZK1 interacts with RPS6KA1 (BioGRID) [PMID 30726710]; SCARB1 (BioGRID/HPRD) [PMID 10829064, 12119305, 28514442, 33961781]; SDK2 (IntAct) [PMID 29144123, 30126976]; SH2D5 (BioGRID) [PMID 28514442, 33961781]; SHKBP1 (BioGRID) [PMID 28514442, 33961781]; SLC13A1 (BioGRID) [PMID 18407958]; SLC15A2 (HPRD) [PMID 15553237]; SLC15A5 (IntAct) [PMID 29144123, 30126976]; SLC17A1 (BioGRID/HPRD) [PMID 14531806]; SLC19A3 (BioGRID) [PMID 28514442, 33961781]; SLC1A3 (BioGRID) [PMID 28514442, 33961781]; SLC22A11 (HPRD) [PMID 16236806]; SLC22A12 (BioGRID/HPRD) [PMID 14531806]; SLC22A4 (BioGRID/HPRD) [PMID 14531806]; SLC22A5 (BioGRID/HPRD) [PMID 15523054, 28514442, 33961781]; SLC26A6 (IntAct) [PMID 29144123, 30126976]; SLC34A1 (BioGRID) [PMID 14531806]; SLC4A7 (BioGRID) [PMID 28514442, 33961781]; SLC5A6 (BioGRID) [PMID 28514442, 33961781]; SLC6A6 (BioGRID) [PMID 28514442, 33961781]; SLC9A3 (BioGRID/HPRD) [PMID 14531806]; SLCO1A2 (HPRD) [PMID 15553237]; SLK (BioGRID) [PMID 14531806]; SPHK1 (IntAct) [PMID 25216046]; SSTR5 (HPRD) [PMID 16012170].
PDZK1 interacts with UBE2I (BioGRID) [PMID 14531806]; USP3 (BioGRID) [PMID 28514442, 33961781]; ZBED1 (BioGRID) [PMID 28514442, 33961781]; ZBTB5 (BioGRID) [PMID 28514442, 33961781].
PDZK1 is in a complex with EZR (CORUM) [PMID 20237154]; NHERF1 (CORUM) [PMID 20237154]; PLCB3 (CORUM) [PMID 22528496]; SSTR1 (CORUM) [PMID 22528496]; SSTR2 (CORUM) [PMID 22528496]; SSTR3 (CORUM) [PMID 22528496]; SSTR4 (CORUM) [PMID 22528496]; SSTR5 (CORUM) [PMID 22528496].